Organism: Homo sapiens
Source: Probes & Drugs

Targets (4):
- ACE (angiotensin I converting enzyme): inhibitor; biochemical pActivity 7.8; drug target
- KMT2A (lysine methyltransferase 2A): biochemical pActivity 4.5
- LMNA (lamin A/C): biochemical pActivity 5.85
- MEN1 (menin 1): biochemical pActivity 4.5

Compound: trandolapril
